Organism: Drosophila melanogaster
Source: Alliance of Genome Resources disease annotations
Evidence codes: IEA electronic annotation

Associated genes (1):
- Mlc2 (Myosin light chain 2): implicated, CEA (P{TRiP.JF01106}unspecified) PMID:32453731 | implicated via orthology, IEA based on MYL2 (Hsa)

Disease: hypertrophic cardiomyopathy 10
A familial hypertrophic cardiomyopathy that has material basis in mutation in the MYL2 gene.
Identifier: DOID:0110316
Synonyms: Cardiomyopathy, Hypertrophic, Mid-Left Ventricular Chamber Type, 2; CMH10; familial hypertrophic cardiomyopathy 10; FAMILIAL ISOLATED RESTRICTIVE CARDIOMYOPATHY
Parent terms: is a familial hypertrophic cardiomyopathy
